# Muscle Cell Development (GO:0055001)

Organism: Homo sapiens
Source: Enrichr library GO Biological Process 2026
Set type: genes annotated to a Gene Ontology biological process
Resource: http://www.geneontology.org/

Genes (19):
- KDM1A (lysine demethylase 1A)
- HEY2 (hes related family bHLH transcription factor with YRPW motif 2)
- ACTN2 (actinin alpha 2)
- CAV3 (caveolin 3)
- BIN1 (bridging integrator 1)
- ACTN3 (actinin alpha 3)
- DMD (dystrophin)
- CHRNB1 (cholinergic receptor nicotinic beta 1 subunit)
- ACTN1 (actinin alpha 1)
- EFEMP2 (EGF-like fibulin extracellular matrix protein 2)
- ANK2 (ankyrin 2)
- MEF2A (myocyte enhancer factor 2A)
- RAMP2 (receptor activity modifying protein 2)
- SDC1 (syndecan 1)
- SGCZ (sarcoglycan zeta)
- ENG (endoglin)
- HES1 (hes family bHLH transcription factor 1)
- ACTN4 (actinin alpha 4)
- MEGF10 (multiple EGF like domains 10)
